cg15011 (uncharacterized protein)
Drosophila melanogaster, TFLink, small- and large-scale evidence

Targets (3):
- InR (Insulin-like receptor)
- Kap-alpha3 (karyopherin alpha3)
- Son (Son RNA binding protein)
